absent enamel
Mus musculus, Mouse Genome Informatics, Mammalian Phenotype annotations of single-gene genotypes

absence of the hard outer coating of the exposed portion of the tooth

Identifier: MP:0003404
Parent terms: is a abnormal enamel morphology

Genes whose perturbation gives this phenotype (6):
- Ambn (ameloblastin): Ambn<tm1Nid>/Ambn<tm1Nid> PMID:15583034
- Enam (enamelin): Enam<abte>/Enam<abte> PMID:15271968; Enam<Rgsc521>/Enam<Rgsc521> PMID:15649948; Enam<tm1.1Jcch>/Enam<tm1.1Jcch> PMID:18252720; 1 more
- Fam20a (FAM20A, golgi associated secretory pathway pseudokinase): Fam20a<tm1Lex>/Fam20a<tm1Lex> PMID:22732358
- Fam20c (FAM20C, golgi associated secretory pathway kinase): Fam20c<tm1Lex>/Fam20c<tm1Lex> PMID:22732358
- Sp6 (trans-acting transcription factor 6): Sp6<tm1Yoya>/Sp6<tm1Yoya> PMID:18156176; Sp6<tm1.1Ibmm>/Sp6<tm1.1Ibmm> PMID:18297738
- Pax9 (paired box 9): Pax9<tm1Hpt>/Pax9<tm1Rbal> PMID:16236760
